Organism: Homo sapiens
Source: miEAA, miRWalk GO mature

microRNAs (19):
- hsa-miR-1-3p
- hsa-miR-148b-3p
- hsa-miR-320a-3p
- hsa-miR-31-5p
- hsa-miR-92a-3p
- hsa-miR-769-3p
- hsa-miR-29a-3p
- hsa-miR-320c
- hsa-miR-26a-5p
- hsa-miR-103a-3p
- hsa-miR-7-5p
- hsa-miR-16-5p
- hsa-miR-628-3p
- hsa-miR-221-3p
- hsa-miR-218-5p
- hsa-miR-484
- hsa-miR-940
- hsa-miR-34a-5p
- hsa-miR-335-5p

microRNA set: GO0090244 wnt receptor signaling pathway involved in somitogenesis
